regulation of neurotransmitter uptake
Homo sapiens, miEAA, miRPathDB GO Biological process mature

microRNAs (1):
- hsa-miR-153-3p
